Set: Primary somatosensory area, lower limb, layer 1
Species: Mus musculus (genes given as human orthologs)
Database: Harmonizome dataset Allen Brain Atlas Adult Mouse Brain Tissue Gene Expression Profiles
Set type: tissue
Association: gene-tissue associations by differential expression of gene across tissues
Measurement: gene expression by in situ hybridization

High expression (1645):
RDM1, TTC21B, XAB2, RAD54L2, AK2, TIMM29, BIRC6, HEXB, PEX13, SBNO1, HGF, DYRK1A, RANBP3, SRGAP3, TOR1AIP2, CYP4F8, SEPHS2, ALX1, ATXN2, CHMP4C, TBC1D22B, RABEPK, P3H2, MRI1, RRM2B,
PCID2, NOTCH1, ABCA3, APBB1, AURKA, KPNA4, IFFO2, BMAL1, SETD2, SUPV3L1, MACROH2A2, CNOT4, TLR1, DHX38, FGF8, ZFAND1, PSMG3, TMEM11, FOXG1, CBR3, HSD3B7, TRIM47, DPP3, SYT7, TADA1,
PAFAH1B1, DHRS7C, ACTR2, INPP5D, FOXO1, C11orf68, TUSC1, B4GALT6, RPL5, NCAPH, DHH, SMG9, INPP4A, ZNF91, NEGR1, APP, NCBP1, DYM, KAT14, SKIDA1, NSL1, MRPS17, SYT1, PROCR, VPS37A,
EFNA5, SUPT6H, ARF3, RBM5, EXOC1, PTTG1IP, USP51, CDCA3, PLAAT3, DDX46, MCM3AP, GGNBP2, RANBP9, REG1A, CCKAR, FBXL7, POLDIP2, RBM7, FZD1, RBCK1, CCDC18, DNASE1L2, MYL2, RNF113A, HSH2D,
YTHDF1, SEMA3G, TRIM28, TMEM218, DACT2, PSMB3, SNORC, FST, CDK19, ADAT1, SARS1, UPF3A, PLXNA2, CNOT11, SKAP2, DNAJB12, MAN1B1, ZFYVE1, KDM4B, ZNF23, HMGCR, MRPL53, OPN1SW, NOC4L, ATAD1,
RAPGEF1, MRGPRX4, HTT, TEP1, POLR2H, EIF4EBP1, FSCN1, FBXO11, PHAX, ARFGAP2, RNF167, TSLIG3C, DTX4, CNOT10, USP7, NAA35, RBP2, CD84, IGFBPL1, PCDHA12, ASIC4, F2RL1, SMG7, MRTFA, SLC16A13,
CACNG2, TRIM9, LIMS1, ICA1, TMEM42, UBE2B, FMC1, RGMB, TMEM263, SFXN3, CRY2, ZNF180, XCL1, RTL6, IL17RA, GADD45A, VCP, MRPS34, PER1, EP300, TTC23, EIPR1, ABRACL, MCRIP2, PCSK7,
FBXO43, NCDN, USP4, RAD1, HAUS3, YME1L1, ABHD14A, WNT9A, CDK15, MIDN, TMPRSS11E, THOC3, RBP3, DDHD1, MTG2, PADI4, SLC38A12, SRFBP1, HIVEP3, METTL6, VPS50, DCTN6, SINHCAF, RAB17, RPRD1A,
CABIN1, TBC1D31, CSNK2A1, TTYH1, MTNAP1, BMF, ATP6V1B2, CUL9, ADGRB3, MAN1A2, NDRG3, RNASE2, XIAP, GAL3ST1, POP1, ACSM3, TGFBR1, CHKA, UNC45A, METAP2, UGT2B10, DHCR7, ADCY9, SYPL2, INSR,
GNB5, ZBTB7A, UBE2G1, MBOAT2, MRPL51, SLC26A9, ARID3B, DENND4A, UTP25, TGM4, BRF2, ARIH2, RBBP4, TSGA10IP, MET, CDK10, PGAP6, CDK5R1, OXNAD1, CXCL17, TMT1A, CPSF3, SCAMP2, ERAS, VIP,
GNRHR, BBLN, PAM, NUP88, ZDHHC8, NR4A1, APBB3, WDR62, SLC27A5, TLNRD1, OVOS2P, EPS8L3, MRPL38, CA8, USP30, ZBTB18, CYRIB, WRNIP1, ERF, GNG3, DDX18, NDUFA8, CHRM3, HNRNPU, LMTK2,
ACBD5, UBE4B, GIMAP6, PRPF4, ZNF664, CCIN, MAGEH1, ARHGAP45, ICAM2, STAC2, CIBAR1, FBXW11, IGFN1, LRRC57, NUDT16L1, PXDN, CDH19, PAK6, SAMD8, LANCL1, LRRC41, CXCR6, OR51I1, SLC2A3, TTC13,
DMRT2, UBA3, ZNF22, ANKRD12, TCP11X2, RXYLT1, QTMAN, SRPK2, PER2, SLC25A20, LIFR, LIPF, APBA2, RXRG, ACER1, ZGPAT, HPGDS, GATAD2A, NME7, PDE6D, DONSON, GPAM, ATP2A2, ORMDL2, ZC3H10,
KIF22, FEZF2, CNIH2, ZNF416, PCDHB4, TMEM222, FZD3, TOMM22, BNIP5, ADRM1, OOSP2, FOXO3, ZNF507, ACER3, RSPH4A, ARPP19, NLN, NCAPG, POLR2G, TBC1D16, MYO1B, ASF1A, HPS6, NCOA1, OBP2B,
CELF3, FGF9, HIRA, PTPN2, SPAG5, EGLN1, OCIAD2, ATL2, DPY19L3, SMTNL1, COG4, ENC1, ATG9A, FNBP4, USP36, CTU1, TCF7L1, CAMTA2, TRAPPC2L, DLX4, TG, CKAP5, TRIM2, DENR, BMP1,
TCEAL9, VPS26C, FAM193A, KATNAL1, FBXL14, RALGAPA1, DPP8, DTWD1, PDE7A, RAPH1, BRF1, LEPROTL1, IL40, RPP25, MRPL58, IKZF5, POLR3G, CCDC9, ZNF358, ZNF646, SRPX, GAPVD1, CER1, MYSM1, HECTD2,
TPRG1L, TREM2, CYB5D1, BLM, ACVR1C, RNF103, PPP1R37, FOXC1, TBL1XR1, OSGEP, OLFM1, MAP7D3, THPO, PCDHGA12, UNC50, ZNF692, SAFB, STK38, P2RY12, OSTM1, MCL1, DMGDH, TXNDC15, RNMT, TSC22D1,
DTD2, WNK2, PARP6, C5orf34, PCSK1, LIPN, CCDC191, AMMECR1L, GPR158, URI1, ZNF148, EXOSC10, PRICKLE1, CAPN5, SEC61A1, SPATS2L, SLC25A14, CLK4, RUNDC1, DMTF1, CDC42SE2, KLHDC1, RALBP1, DMWD, ADCY7,
PHLDA2, CLEC10A, PCK1, CDK11A, PCDHB15, TTBK1, SEC13, PPFIA2, DBR1, ZNF410, PTK2, PREB, GORAB, CDCA8, RELA, EIF2B2, SDC3, VWA2, ARID4A, DEPDC1, PTGIS, WDR83, EPS8L2, BLTP3A, XPO5,
RIPPLY3, PLEKHA4, RNF146, SLC25A51, NOL3, STAP1, WHR1, RBM3, ZNF282, LRRC30, POGLUT2, BIRC7, CLEC4F, CHRAC1, CES4A, EVA1A, CYP11A1, KCNS2, UBAP1, ANGPT1, GLYCTK, SELENOS, AK1, IL13, PSMB10,
EXT2, SLC1A2, ALKBH2, CCNT1, RSPO3, TBPL1, SOX8, DRC3, KPNA1, EDN2, MELK, KBTBD7, SEPTIN6, TWNK, LRWD1, ZNF281, RAB7A, GATA2, SIL1, PANK1, IGFBP6, CAMSAP2, RBIS, LPO, CAVIN2,
MAPK4, ZNF25, KLHL30, ZNF471, EXTL1, ZNF446, TPD52L2, UQCC2, RNF114, DENND1C, WASHC5, DDX50, CBR1, MPZ, DMTN, YLPM1, NMI, ATG4B, DTNB, TFPT, NR2F1, CCDC87, SPRTN, SHC2, DLX3,
ARHGEF25, GOPC, ZBTB45, TLCD3A, ADORA2B, PTGIR, PSME3IP1, DUSP18, U2AF2, NCKAP1L, ABCA5, NT5DC2, UBL3, GNL2, AP1S3, TMT1B, SAMD4A, THUMPD2, TOE1, NINJ1, PRKCB, VASN, FCF1, THOP1, KAT8,
SHB, FERMT2, SRSF6, GAMT, FOXH1, EGFR, HOXA6, PTPN20, FAAP20, ARL6IP5, SACK1G, KRT77, MAP4K1, MYLK3, RHBDL1, CTDNEP1, EVC, DCTN3, NAALADL2, PRKCSH, B3GNT8, MKRN3, CDH20, STAT4, AP5Z1,
UGP2, COA8, PLPP2, HLX, VDR, EPOR, DDN, LRP12, TMEM167B, PCDHA6, GIGYF2, ATOH8, WDR48, DHX30, CCT5, TMEM132D, RGS18, BMPR2, RABEP2, KLC1, CRYBB1, RASSF3, C2CD4A, RPS20, CCDC92,
OLFM2, IP6K1, METTL25B, KIFC2, TECPR2, CYB561A3, DYNC1H1, RMI1, SPATA2L, ARNT2, FIZ1, RBM11, PIR, PRKAG1, VIRMA, NECTIN2, PGS1, CEP20, FAM78A, SVIL, PAOX, UAP1, SELENOK, FOXL1, LAT,
RPS6KL1, PAPOLG, EIF2B1, RPL27, KCNQ2, OIP5, MDGA1, SLC19A1, EPC2, RELCH, RBM15B, NUP188, ANK3, BCOR, SNW1, FAM220A, GPR146, GADD45B, PDE3A, DCLRE1B, HEXD, FAM228A, YWHAH, LNPK, CHAC2,
BRD7, BIN1, NELFE, MFAP1, IL1RAPL1, RCAN1, PDAP1, PDE4DIP, ACAP1, CD207, FLRT1, TMEM68, SMPD4, MLIP, HOXB1, TAOK1, TBC1D10A, STMN4, ARHGAP30, CLBA1, RRAGD, PDXP, SP4, ECHDC1, KIF2B,
COMMD3, LTB4R, KLF12, AMZ1, ZSCAN30, ZNF771, GTPBP2, KLHL6, POMGNT1, FADD, POFUT4, PRPS1L1, PNLIPRP2, RARG, FHIP2B, TESK1, COX20, LOC101928761, CPOX, PARP14, KDM5B, SLC25A46, PPP1R7, SPAG8, PNRC2,
DNAJC8, PEX3, NQO2, CLIP1, RGCC, NFXL1, COPG1, NOCT, ELOA, MCM9, STN1, YWHAE, WDR25, TXLNA, FXYD7, TMCO5A, CEBPE, DDX5, SH3TC1, JAGN1, ORAI3, POLB, PGBDF, PDE7B, INSYN1,
ARHGEF2, SHROOM1, ASPDH, CYLD, GAS1, CSTF3, RACK1, NUDT12, FN1, IRF2BPL, ZRANB1, TSPAN14, SHROOM2, GPR142, UBL5, SPRYD7, CCR7, CTNNA2, UNC119B, FAM216A, RSRC1, SPP2, TNFRSF18, CEP72, MGAT2,
SPRY2, FAM168B, C16orf78, HSPB7, FOXK1, MRPL40, VPS45, LIME1, KLHL41, SF3B3, IPO9, KAT7, HLF, SPAG7, SDCCAG8, TMEM168, TMEM196, MPRIP, UGT1A1, LINGO2, BCL2L2, BRI3BP, SPPL2C, GIPR, EGR2,
RNASEH1, MED24, BIRC2, SCO1, MRPL21, CNOT7, LYRM1, CPLANE1, IPO7, VPS18, SGSM3, TMEM106B, DTX1, C1QA, NOL10, SLC4A11, PADI3, TMEM38A, IL17B, WDR12, TRIM71, NALF1, ITSN2, JDP2, CCR9,
FAM131B, KRT35, MEI4, NAP1L3, FBXL5, PDE12, ERCC6L2, HSPA2, NAXE, FSTL3, MAD2L2, ANKRA2, CA5A, DNAJC21, PRR9, AOC3, TMEM100, FOXS1, CYTIP, RGS4, TIMMDC1, KIF15, SMURF1, ARHGEF5, MAP3K19,
FMO3, TMEM221, TMCO1, NME6, SCYL2, PCSK2, PIGZ, EBAG9, SUMO1, NDUFAF7, NOP2, MTREX, IFNAR1, DLGAP3, TMCC2, TMEM185B, UBASH3A, CAV2, CHD1, LRG1, CNBD2, MCFD2, ENSA, MS4A7, PPAT,
PPP6R3, EVA1C, SLC25A26, EGFL6, KRT79, EPN2, GRAMD1B, KIF6, ERO1A, PARD6A, ORC6, KCNV1, POLR1G, GRXCR1, GABRA1, RPF1, SCNN1G, NINJ2, EPYC, ARAF, GMPPA, SV2B, GNAO1, ACER2, DNAJC13,
KLHL10, FBXL19, EMILIN1, GSTO2, ZNF436, ATP6V0A2, DCTPP1, ENPP2, FMOD, TAF2, PDE6H, ABL1, OTUD4, MUC20, ACVR1B, CCDC71L, BCR, VAMP7, MITD1, GRB14, RAB1A, TRPA1, PRDM9, RPUSD1, HSCB,
DNAJC4, UBL4A, NTAN1, SMARCC1, SEC24C, CLVS1, SNX9, CDC27, SMAD3, SPCS1, DNASE1L1, TRUB2, RAD51C, SCGB3A2, CCDC82, TGFBR3, SCMH1, ARRDC2, LRRC10, TAS2R46, ST14, CLIC1, GGA1, FBN1, RARRES1,
R3HDML, ZNF595, SLC17A5, MRPS23, SIDT1, ST18, IRF2, EIF1AD, UBA1, AGBL3, RETREG3, RAB33A, AVIL, CD19, MRPS18B, TAF3, FZD9, CASC3, PHTF1, ANKRD10, CCDC59, RNF214, GPA33, IMPG2, DPH1,
PREX1, USP49, PTPRE, PP2D1, POU3F2, ANAPC1, HSPBP1, IGSF6, LOC728392, MEP1A, NDOR1, NXN, TRIM11, PIGA, ABHD2, FPGT, STARD3, SEL1L3, BOD1, HSPBAP1, RPAP3, PAK5, RASIP1, DEUP1, OR4D5,
FGR, NIPBL, DLG1, DPH2, GCA, PNISR, HERC3, KDM7A, EPHB2, DNAJB5, NIM1K, DTX3L, CXCR3, AGO2, ALPL, SYNPO2L, IDE, RGS20, BOD1L1, FBXW9, CUEDC1, FAM124A, ITPRID1, HTR3A, NT5M,
MPHOSPH6, CA4, MAN2A1, ZDHHC12, PDHB, NCEH1, RPTN, CTNND2, INSM1, DPF1, INPP5A, MBD1, SYTL2, SEMA3C, ZNF613, LOC100130301, C1QC, LPXN, MRPL1, IL23A, ITGB7, SH3GLB2, AFG2A, ENTPD1, CHCHD5,
C2orf69, ANKRD16, RHOU, LHX4, TATDN3, DPP7, GSTZ1, TIMM8A, CYTL1, TEX36, EEF2KMT, KASH5, PNRC1, EPAS1, NAT14, TMEM106A, MTMR3, RBM48, TDP1, DNAI2, TMEM60, ACKR3, GK5, NUDT5, MINDY3,
ESM1, RAB6A, EDA2R, F7, TRPC4AP, SRM, DUS2, MCOLN2, VAMP4, AKT1S1, DNAJC28, CAPRIN2, AGAP2, IL34, MTX1, WNT1, BSG, FANCB, PUM2, GABRA3, LGALSL, DIAPH3, NMD3, PLA2G4E, SORBS2,
IL7R, YIF1B, GTF2E2, LGALS3, SMIM24, ROMO1, NR2F2, CCNG2, ZPLD1, KIF21B, MMP20, LRRC4C, POLR1H, KIF27, GTF3C5, LPAR2, ULK4, POLI, RILPL2, AFF4, ADCK2, TTK, UPK2, ANKRD28, COL13A1,
CA11, TMEM121B, ARHGEF39, RCOR1, XPO7, SP6, LRRC8B, ACKR4, ABTB1, CLPS, IWS1, LOC102288414, LRRC7, MEGF6, GPR119, MEGF11, GATAD2B, LCLAT1, FHIT, FBF1, PRPF40B, TMC5, RNF144A, SLC16A2, MCHR1,
DDX42, IL6ST, IL9R, DRAXIN, TAF12, WDR73, PGRMC2, CREBBP, MELTF, EFCAB11, TBC1D24, DCAF12L2, NAGK, CEP63, PPM1H, ZNF239, LIG4, CCDC121, CIMIP2B, E2F4, LIN7A, CDK8, LYSET, RNF38, RPH3A,
FRS2, C2CD3, BLZF1, CPXM2, MTMR12, PTPRC, SCAMP4, NRN1L, B3GNT7, SUZ12, MRGPRX3, CHRNA7, ATP8B2, PIK3R1, RRP9, GPR87, LRIG3, KCNA7, NOXA1, FILIP1, ME3, CCK, SLAIN1, MORC1, CACTIN,
PLXND1, C9orf85, HELB, PDCD1LG2, RAC3, GCAT, KLF5, C14orf119, SEC11A, ACVR1, ATF7IP2, DOP1B, SERPINI1, FAM167B, KLF7, PDE4B, SLC4A10, JSRP1, FAM20A, RAB2B, GPR160, PRMT7, ZFP36L2, CCND3, MORC2,
SULT1C2, KCNA6, HBS1L, EMC2, H2BC18, STOX2, SENP3, AKT2, CRACR2B, LRP3, ZC4H2, TMEM69, ARFGAP1, CCHCR1, BSN, CARNS1, ZMYND10, CDK2AP2, ARHGAP9, TRAM1L1, SELE, DLL4, SDHAF2, CA5B, CDC14A,
ARMCX3, RPS4Y1, IPO13, CPED1, KIAA0319, CYSRT1, CDHR2, IGF2BP3, APOBEC4, INHBA, SNRNP35, STAM, E2F1, TP53I11, FANCG, PATZ1, FHIP2A, STARD8, PITPNM2, TCF4, CSGALNACT1, TCEANC2, ST3GAL5, CLDN23, LUC7L2,
KLHL42, OTX1, CCL20, JARID2, TRIT1, PFKFB4, RAN, BCL2L11, TADA3, MEGF8, KRT12, LMNB1, PSMD11, RASA3, BCLAF1, TRIM3, TAPT1, NR3C1, SLC36A2, SQOR, SEC31A, SLC35A1, CRYZ, SP110, PIGG,
ACOT4, TSEN34, F9, H2AC15, ZDHHC16, IFT70B, CAPN3, CMKLR2, CNOT1, VARS2, ALDH6A1, RASAL3, KCNH3, AGTR1, FCRLA, GOLGA7B, USP24, ANTXR2, SULT1B1, STXBP6, ACTA1, BRWD3, CHRNA2, TMEM174, GIT1,
PSMD12, PRPH, IER3IP1, PAQR9, DDI2, ATF7IP, TMEM151A, KHNYN, NME3, CCT3, FYN, NTM, TPR, H1-2, AIPL1, UXS1, MANBAL, H2BC7, HOXA9, AHCYL1, MTR, KRT24, GLT8D2, SACK1D, SLC35B3,
S100A9, STAT5A, HKDC1, PCLO, CYSLTR1, HNF1B, TRAPPC11, F13A1, LIMS2, KCNE3, HHIPL1, ZCCHC24, TRIM31, CBX4, MAB21L4, PRRC1, SAT1, NUDT9, QSOX2, GNAZ, EDEM2, NPDC1, PALM3, CLEC18B, WDPCP,
CDK17, ENPP5, CELSR3, CMAS, IPO5, GPER1, PLK5, ACTN2, ETV2, ROBO3, NTF4, ATP5MF-PTCD1, RB1, TMED6, CSTF1, TBXAS1, PLEKHA5, COL14A1, ACYP1, CAB39, GRID1, METTL3, MAPRE1, OVGP1, BCL2L13,
FBXO45, TMEM220, KCNJ6, SRP54, CLCC1, CFAP184, PARP12, ZC3H18, MYH3, CAND2, ASPRV1, ID2, CGRRF1, EIF3C, ASPHD2, EVX1, KLK5, MANSC4, S100A14, MMP21, WDR26, ANKRD46, CARMIL1, COQ9, MYL6,
SIX1, ASGR2, CACNG4, LOC646862, MMP16, TGS1, CHEK2, RNASE13, SEC23IP, H2BC17, GGPS1, VCPIP1, DR1, FUT1, LMOD2, RIOX2, CDC6, NPHP4, FAM135A, ARCN1, RPL31, ZNF597, PRELID2, DOCK4, PCGF6,
ANGEL1, SCEL, ATAD5, CASR, TMEM144, OSBP, ORAI2, GPR33, NUMB, SMYD3, LIAT1, MRPL33, MTOR, ATG2A, TACC3, SLX4, MRPL54, STON1, CHD8, EVL, LRRTM3, TRIM65, PRSS36, DNAJC10, TMEM109,
IGF1, RASGEF1A, ATXN3, FNDC7, PPM1G, MED25, IGF1R, CPT1C, UPK3B, RBM26, FAAP24, ST6GAL2, SOX30, FAF1, LIPG, SYT17, AXDND1, OXSM, MRAS, PKD2, DNAJB13, GRB7, KCNMB2, TMEM216, USP25,
LCN10, AGMAT, NOL4, TAX1BP3, ACAP2, UBTD2, SCFD2, ELK4, LYSMD2, FBLN5, HOXA7, FRMD6, MPIG6B, USP21, TNR, KIF11, SOX18, TCF20, SH3PXD2A, ZNF280D, FUCA1, DVL1, SPATA31F1, TTC5, CARMIL2,
JMJD4, HLTF, TMPRSS11F, EPHA6, TMEM215, CNOT2, HOXD12, DRC1, SH3RF3, RLIM, CNEP1R1, CFAP276, CAPG, CEP57L1, TTLL3, BORCS6, LSM6, PDSS1, NPY, KRIT1, FAM180A, RBM8A, CREB1, ZNF277, RP2,
HNRNPF, C19orf47, TSN, NEURL3, MATN4, IHH, EMP2, SMIM3, TBP, PIK3R6, STOML3, ZFTA, UNC5C, AMDHD1, IPO8, C1QB, IQGAP3, SNX18, ASH1L, HABP2, EGLN3, EPO, HOXC12, DENND1A, IRX6,
NEIL3, CFAP91, NRTN, TAL2, GPHB5, DIPK2A, SH2B2, CKMT2, TNS3, LRRK1, DNASE2, KRT36, GLCCI1, BCL2A1, MRPL16, CCSER1, PRR3, KCNK15, PAK1, ADAP1, EEPD1, RLF, PIGS, CCDC116, KDM5C,
SOCS4, ADAMDEC1, SPAM1, NANOS1, HMGCL, RANGAP1, CLEC1B, CRISPLD1, KRT7, POGLUT1, SLC9A5, TM7SF2, NECTIN3, NSD1, CCDC177, USP43, RNPC3, TMEM39B, HAUS7, MICAL1, PLLP, OR4C45, KIFAP3, GTF2A1, AKR1C3,
TMED7, IL2RG, PLXNC1, CCDC198, CDKN1B, SMURF2, MFAP3, ESCO2, KLRD1, HOOK3, SEC16A, SLA2, SLTM, LRRC19, MINPP1, ADRB1, ZNF329, ACOT9, POU4F2, ZNF558
